# SPAG9

Organism: Homo sapiens
Source: Harmonizome dataset Pathway Commons Protein-Protein Interactions
Set type: interacting protein
Association: protein-protein associations from low-throughput or high-throughput protein-protein interaction data
Measurement: association by data aggregation

sperm associated antigen 9. This gene encodes a member of the cancer testis antigen gene family. The encoded protein functions as a scaffold protein that structurally organizes mitogen-activated protein kinases and mediates c-Jun-terminal kinase signaling. This protein also binds to kinesin-1 and may be involved in microtubule-based membrane transport. This protein may play a role in tumor growth and development. Alternate splicing results in multiple transcript variants. [provided by RefSeq, Oct 2011] (NCBI Entrez Gene Database, 9043)

Genes (138):
- ABRAXAS2 (abraxas 2, BRISC complex subunit)
- ALYREF (Aly/REF export factor)
- ANKRD28 (ankyrin repeat domain 28)
- ANKRD44 (ankyrin repeat domain 44)
- ANKRD52 (ankyrin repeat domain 52)
- ARF1 (ARF GTPase 1)
- ARF6 (ARF GTPase 6)
- BCLAF1 (BCL2 associated transcription factor 1)
- BICD1 (BICD cargo adaptor 1)
- BICD2 (BICD cargo adaptor 2)
- BMI1 (BMI1 proto-oncogene, polycomb ring finger)
- BORA (BORA aurora kinase A activator)
- BRCC3 (BRCA1/BRCA2-containing complex subunit 3)
- BTN1A1 (butyrophilin subfamily 1 member A1)
- CBX8 (chromobox 8)
- CD2AP (CD2 associated protein)
- CDK2 (cyclin dependent kinase 2)
- CEP97 (centrosomal protein 97)
- CHAMP1 (chromosome alignment maintaining phosphoprotein 1)
- CHUK (component of inhibitor of nuclear factor kappa B kinase complex)
- COPB2 (coat protein complex I subunit beta 2)
- CSNK2A1 (casein kinase 2 alpha 1)
- CSNK2B (casein kinase 2 beta)
- DCTPP1 (dCTP pyrophosphatase 1)
- DGKZ (diacylglycerol kinase zeta)
- DIMT1 (DIM1 rRNA methyltransferase and ribosome maturation factor)
- EIF4A2 (eukaryotic translation initiation factor 4A2)
- EP300 (EP300 lysine acetyltransferase)
- ERCC6L (ERCC excision repair 6 like DNA helicase)
- ESCO2 (establishment of sister chromatid cohesion N-acetyltransferase 2)
- FABP3 (fatty acid binding protein 3)
- FBL (fibrillarin rRNA 2'-O-methyltransferase)
- GTF3C3 (general transcription factor IIIC subunit 3)
- GTPBP4 (GTP binding protein 4)
- H2AC4 (H2A clustered histone 4)
- H2BC1 (H2B clustered histone 1)
- H2BC3 (H2B clustered histone 3)
- H4C6 (H4 clustered histone 6)
- HAUS1 (HAUS augmin like complex subunit 1)
- HAUS5 (HAUS augmin like complex subunit 5)
- HAUS8 (HAUS augmin like complex subunit 8)
- HLF (HLF transcription factor, PAR bZIP family member)
- HMGN5 (high mobility group nucleosome binding domain 5)
- HUWE1 (HECT, UBA and WWE domain containing E3 ubiquitin protein ligase 1)
- IGF2BP1 (insulin like growth factor 2 mRNA binding protein 1)
- IGF2BP2 (insulin like growth factor 2 mRNA binding protein 2)
- IGF2BP3 (insulin like growth factor 2 mRNA binding protein 3)
- IKBKG (inhibitor of nuclear factor kappa B kinase regulatory subunit gamma)
- ILF2 (interleukin enhancer binding factor 2)
- ILF3 (interleukin enhancer binding factor 3)
- KIF20B (kinesin family member 20B)
- KIF24 (kinesin family member 24)
- KLC1 (kinesin light chain 1)
- KNSTRN (kinetochore localized astrin (SPAG5) binding protein)
- KRI1 (KRI1 homolog)
- KRR1 (KRR1 small subunit processome component)
- LARP7 (La ribonucleoprotein 7, transcriptional regulator)
- LIG3 (DNA ligase 3)
- LPL (lipoprotein lipase)
- LTV1 (LTV1 ribosome biogenesis factor)
- MAP1LC3B (microtubule associated protein 1 light chain 3 beta)
- MAP2K3 (mitogen-activated protein kinase kinase 3)
- MAP2K4 (mitogen-activated protein kinase kinase 4)
- MAP2K6 (mitogen-activated protein kinase kinase 6)
- MAP3K3 (mitogen-activated protein kinase kinase kinase 3)
- MAPK14 (mitogen-activated protein kinase 14)
- MAPK8 (mitogen-activated protein kinase 8)
- MAX (MYC associated transcriptional regulator X)
- MOV10 (Mov10 RNA helicase)
- MTA2 (metastasis associated 1 family member 2)
- MYC (MYC proto-oncogene, bHLH transcription factor)
- NBN (nibrin)
- NDRG1 (N-myc downstream regulated 1)
- NENF (neudesin neurotrophic factor)
- NFIL3 (nuclear factor, interleukin 3 regulated)
- NFKB1 (nuclear factor kappa B subunit 1)
- NFKB2 (nuclear factor kappa B subunit 2)
- NFKBIA (NFKB inhibitor alpha)
- NFKBIE (NFKB inhibitor epsilon)
- NOLC1 (nucleolar and coiled-body phosphoprotein 1)
- NOP2 (NOP2 nucleolar protein)
- NPM1 (nucleophosmin 1)
- NSUN2 (NOP2/Sun RNA methyltransferase 2)
- NUCLEOLIN (nucleolin multifunctional protein)
- NUP214 (nucleoporin 214)
- OGA (O-GlcNAcase)
- OSBPL6 (oxysterol binding protein like 6)
- PCGF1 (polycomb group ring finger 1)
- PCGF2 (polycomb group ring finger 2)
- PCGF3 (polycomb group ring finger 3)
- PCGF5 (polycomb group ring finger 5)
- PCGF6 (polycomb group ring finger 6)
- PDCD11 (programmed cell death 11)
- PHC2 (polyhomeotic homolog 2)
- PLK1 (polo like kinase 1)
- PNRC2 (proline rich nuclear receptor coactivator 2)
- PPAN (peter pan homolog)
- PPP6R2 (protein phosphatase 6 regulatory subunit 2)
- PRRC1 (proline rich coiled-coil 1)
- PTHLH (parathyroid hormone like hormone)
- PUM3 (pumilio RNA binding family member 3)
- RABEP2 (rabaptin, RAB GTPase binding effector protein 2)
- RACK1 (receptor for activated C kinase 1)
- RAI14 (retinoic acid induced 14)
- RANBP2 (RAN binding protein 2)
- RANGAP1 (Ran GTPase activating protein 1)
- REL (REL proto-oncogene, NF-kB subunit)
- RELA (RELA proto-oncogene, NF-kB subunit)
- RGPD4 (RANBP2 like and GRIP domain containing 4)
- RGPD8 (RANBP2 like and GRIP domain containing 8)
- RING1 (ring finger protein 1)
- RNF2 (ring finger protein 2)
- SETD2 (SET domain containing 2, histone lysine methyltransferase)
- SIRT7 (sirtuin 7)
- SLX4 (SLX4 structure-specific endonuclease subunit)
- SLX4IP (SLX4 interacting protein)
- SPAG5 (sperm associated antigen 5)
- SRPX (sushi repeat containing protein X-linked)
- STAU1 (staufen double-stranded RNA binding protein 1)
- STXBP4 (syntaxin binding protein 4)
- SUMO1 (small ubiquitin like modifier 1)
- TMF1 (TATA element modulatory factor 1)
- TNIP1 (TNFAIP3 interacting protein 1)
- TNIP2 (TNFAIP3 interacting protein 2)
- TOPBP1 (DNA topoisomerase II binding protein 1)
- TP53BP1 (tumor protein p53 binding protein 1)
- TRIOBP (TRIO and F-actin binding protein)
- TSR1 (TSR1 ribosome maturation factor)
- TXNDC9 (thioredoxin domain containing 9)
- UBC (ubiquitin C)
- UBR1 (ubiquitin protein ligase E3 component n-recognin 1)
- WDCP (WD repeat and coiled coil containing)
- YBX1 (Y-box binding protein 1)
- YBX3 (Y-box binding protein 3)
- YTHDC2 (YTH N6-methyladenosine RNA binding protein C2)
- ZCCHC3 (zinc finger CCHC-type containing 3)
- ZFR (zinc finger RNA binding protein)
- ZNF717 (zinc finger protein 717)

Link: http://www.ncbi.nlm.nih.gov/gene/9043
